Organism: Homo sapiens
Source: Human Phenotype Ontology gene annotations

Genes with this phenotype in their diseases (2):
- KCNH1 (potassium voltage-gated channel subfamily H member 1): Temple-Baraitser syndrome (ORPHA:420561, occasional); Temple-Baraitser syndrome (OMIM:611816, 4/6)
- PIGF (phosphatidylinositol glycan anchor biosynthesis class F): onychodystrophy, osteodystrophy, impaired intellectual development, and seizures syndrome (OMIM:619356, 2/2)

Phenotype: Hypoplastic thumbnail
A thumbnail that is diminished in length and width, i.e., underdeveloped thumb nail.
Identifier: HP:0012553
Synonyms: Small thumbnail; Underdeveloped thumbnail
Parent terms: is a Hypoplastic fingernail
